Patiria pectinifera: curated Gene Ontology annotations
Source: UniProt-GOA
Evidence codes: IDA direct assay; IEP expression pattern; ISS sequence or structural similarity; NAS non-traceable author statement

centrosome (cellular component, GO:0005813)
- aur (Aurora kinase): located in, ISS

extracellular region (cellular component, GO:0005576)
- GSS (Gonad-stimulating substance): located in, IDA PMID:23829221

mitochondrial inner membrane (cellular component, GO:0005743)
- COI (Cytochrome c oxidase subunit 1): located in, ISS
- COII (Cytochrome c oxidase subunit 2): located in, ISS
- MT-CYB (Cytochrome b): located in, ISS
- COIII (Cytochrome c oxidase subunit 3): located in, ISS

nucleoplasm (cellular component, GO:0005654)
- Q9NLA3 (Nucleoplasmin-like protein ANO39): located in, IDA PMID:10632699

nucleus (cellular component, GO:0005634)
- TPX2 (Targeting protein for Xklp2 homolog): located in, ISS
- Q9NLA3: located in, IDA PMID:10828953

plasma membrane (cellular component, GO:0005886)
- GSS: located in, IDA PMID:21967225

adenylate cyclase-activating G protein-coupled receptor signaling pathway (biological process, GO:0007189)
- GSS: involved in, IDA PMID:21967225

female gamete generation (biological process, GO:0007292)
- mos (Serine/threonine-protein kinase mos): involved in, IDA PMID:11121036

female meiosis II (biological process, GO:0007147)
- mos: involved in, IDA PMID:11121036

mitotic cell cycle (biological process, GO:0000278)
- Q9NLA3: involved in, NAS PMID:10828953

negative regulation of mitotic cell cycle (biological process, GO:0045930)
- mos: involved in, IDA PMID:11121036

oocyte maturation (biological process, GO:0001556)
- Q9NLA3: involved in, IEP PMID:10632699

positive regulation of oocyte maturation (biological process, GO:1900195)
- GSS: involved in, IDA PMID:19470645

positive regulation of ovulation (biological process, GO:0060279)
- GSS: involved in, IDA PMID:19470645

DNA binding (molecular function, GO:0003677)
- Q9NLA3: enables, IDA PMID:10828953

MAP kinase kinase kinase activity (molecular function, GO:0004709)
- mos: enables, IDA PMID:11121036

RNA binding (molecular function, GO:0003723)
- Q9NLA3: enables, IDA PMID:10828953

cytochrome-c oxidase activity (molecular function, GO:0004129)
- COI: enables, ISS
- COII: enables, ISS
- COIII: enables, ISS

protein serine kinase activity (molecular function, GO:0106310)
- mos: enables, ISS

protein-containing complex binding (molecular function, GO:0044877)
- Q7M4G7 (Histone H2B): enables, ISS (has input NuA4 histone acetyltransferase complex)
